CAL-12T
Homo sapiens, Harmonizome dataset GDSC Cell Line Gene Expression Profiles

Set type: cell line
Association: gene-cell line associations by differential expression of gene across cell lines
Measurement: gene expression by microarray

High expression (304):
PPIL2 SLCO2A1 GNB1L SORBS3 AREL1 SRCAP MED15 ALG3 INHA LAPTM4A TOP3B YTHDF1 ZNF74 PIEZO1 MRPL52 BMPER PORCN CST6 SIPA1L1 LY6G6C UPK2 BAIAP2 SMOX DHRS4 COQ4
TRAF2 COMT ABHD4 TM9SF1 CYP2C8 RHOD CEBPD SCAMP4 CLN3 ARHGEF18 TXNRD2 LZTR1 AP1G2 TP53I3 SLC7A6 ZNF512B MYOZ1 CLTB PTTG1IP DAG1 RIPOR1 LAMB2 BAG1 PRDX6 DAP
PMPCA SFXN3 PPP2R3A B4GALT1 SLC10A3 SEMA5A DGCR8 PPM1F FSTL3 KLHL22 MINK1 PI4KA SH2D3A RABGAP1 TECPR2 SUMO3 TPD52L2 PLSCR3 SLC23A2 LY6E MRTFA CPZ DCAF11 EXOC3 PLEC
TPRA1 ITPK1 AMOTL2 MSLN RHOF TRMT2A CHMP4A ARHGAP10 GSS PLEKHG3 NKX3-1 THAP7 LTB4R TOM1 TOR1AIP2 MAST4 MYH15 NUFIP1 SKIL CACNA1E ATP6V1E1 TBC1D13 SEC11A TXNRD1 PPP1R14B
MYO1C CTDSPL SDC4 TNXB CTIF TTC31 ELMO3 GJA10 SDF2L1 AJAP1 MED22 KHNYN HIC2 PPP1R13L SIDT2 LIPA NUAK1 SGPL1 COX15 SH2D4A ARFGAP1 MICALL1 CTDSP2 ATP6AP1 PTGES
TMOD3 NELFB NUBPL PGLS URGCP ADI1 MANBA LCAT NME3 WNT6 SCD5 MOB3B ABCG2 MYH14 ITPA DGCR2 SNX6 CEP170B SNPH PHKG2 ZNF358 CYP11A1 WDR6 UBE2G2 LTBP2
MMP14 LAMP1 DYSF DEGS1 HSD17B14 SLC25A37 SH3GL1 H2BC12 MFAP5 IDUA PTPRF AVPR2 PNMT LGALS13 CRIP1 METTL17 BRF1 HHAT CLIC3 PAWR PXN KLF8 UMOD CRKL ALPP
SSH3 TBC1D17 NEMF SLC66A3 NRIP2 PIGT ETHE1 LIMK2 FLNB TEAD3 BZW2 MAN1B1 CFD SOCS6 VPS39 PACSIN3 UBL3 SLC39A4 OBSL1 HCRTR2 AGXT MAP6D1 SPRR3 NDST1 TMEM127
CALB2 CBLB ZG16 INTS5 CLN5 EPS8L2 MFAP3L ITSN1 JPH2 DCTN1 RAB1B SLC5A6 CNTN5 SGSM2 HSD3B1 TCF7L1 TGM1 OTUB1 SLC36A1 DHRS2 ATG14 PINK1 MAPK1 DAD1 EDF1
CDIPT NANOG TARBP2 PACS1 SOX13 UBL4A GALNT6 CASQ2 ODAM TUFT1 SRSF5 HSF2BP OGFOD2 GSTK1 SIK1 AMDHD2 ADAMTSL4 TIMM22 PFKL MEN1 CAMK2G DUS2 KRT38 JMJD4 ZNF410
HSD17B8 DNAJB12 ITPKC FURIN CCND3 CTNNB1 CDA EPAS1 SF3B4 ANAPC2 IKBKE NPPC PLD2 PRPS1L1 SLC7A7 KDM2A ABCD4 ZNF592 ESRRB AVPI1 PLEKHM1 SNAP29 DHX34 RAI1 ASCC1
SLC26A2 FAM3A JPH3 ZNF629 RBL2 LILRA3 YWHAB POLL SFTPD REEP4 TOB2 LRFN4 SDK1 RPS29 LEPROT ZNF76 PTPRU ATXN2 TSPAN31 VGLL1 ERCC6 SKP2 SPSB3 SMG7-AS1 PPP1R26
TBC1D22A GKN1 YPEL5 BMP8B

Low expression (204):
MAFG KNTC1 ZNF143 BLVRA PRKRA PDHA1 CEP76 TUBGCP5 ZNF195 GK PSMD12 IKZF5 RPS6KB1 TAF12 GRB10 ARFGAP3 DNAJC10 APC UAP1 TIMM17A SAP30 METTL4 PIK3R3 CCNG1 DHX15
COX7B GNPAT PPM1D PAM RNF138 GRSF1 TBC1D31 DISC1 STK39 CILK1 ITGB3BP RGS12 SLC43A1 TMEM131 SACS DYNC1LI1 PSRC1 DBR1 TST ASB7 PELI1 MSH5 AGTR1 MRPS30 ORC3
DBF4 TPSAB1 TCP1 TOMM22 MPST MRPL42 ZRSR2 UBE2D2 CGGBP1 SLC26A4 SCUBE3 ZFX NXPE3 ZNF180 CKAP5 SPAG5 NAA15 USP33 PTPN2 COMMD10 LRRC40 SRP9 GNL2 TAF9 NUCB2
ZBTB20 NR2C2 GTF2A2 CNOT4 EIF2B3 HSPE1 TRMT13 EEF1E1 ORC4 EXOSC9 ANKRA2 MOSPD2 VEZF1 ST3GAL5 ZNF253 MRPS7 GDF15 UFL1 CNOT8 LONRF3 NDUFS1 TBK1 IPO8 ZNF184 ATAD2
SECISBP2 RAP1GDS1 HBS1L EIF2S3 CDH10 MARCHF3 SH3GLB1 TRIP12 SLC2A3P1 SMC3 PEG3 LDB3 GABPB2 SPDL1 HSPA9 CYCS DNAJC2 OSBPL1A PFDN2 GCAT MEIS3P1 PTGES3 CACNA1A HCLS1 PGK1
HPRT1 NOL7 H1-4 NDUFA5 PDAP1 GSTM2 KCNAB2 KEAP1 DLD SPAM1 HOXB6 KCNH6 PRUNE2 ILF2 CDC27 PSIP1 PDCD5 ARL5A INTS8 GPD1L MPC2 APIP ZNF764 MRPL58 HSPA12A
ME2 ENY2 ALDH18A1 XRCC5 PSMD14 NIPSNAP3B SEC63 RAB11FIP2 PHIP NDUFA1 RNF144A ZC3H7A MRPL22 RAD54B AMZ2 AKAP9 BRIX1 CCDC71 IBTK SSBP2 SCML2 ERMP1 DHPS PRPSAP1 MAD2L1
RANBP2 INTS12 ZC3H15 CUL1 CAPRIN1 RBBP4 GLO1 HADH DONSON INPP5F CNIH4 TGFB3 NNT STAM2 WLS PSMG2 ENO2 ATF7IP HAUS6 PPP1R3C INPP4A CLCC1 APOO MAN2A2 NUP205
PTGER4 ELSPBP1 ETFDH PSMA1
